GO term: epoxide hydrolase activity
Species: Sus scrofa
Database: Gene Ontology annotations
Description: Catalysis of the reaction: an epoxide + H2O = an ethanediol.
Identifier: GO:0004301
Parent terms: is a ether hydrolase activity
Child terms with annotated genes: cis-stilbene-oxide hydrolase activity (1)
Aspect: molecular function
Evidence codes: IBA biological aspect of ancestor; IEA electronic annotation; ISS sequence or structural similarity

Genes annotated directly (5):
- EPHX1 (epoxide hydrolase 1): enables, IBA; IEA; ISS
- EPHX2 (epoxide hydrolase 2): enables, IEA
- EPHX3 (epoxide hydrolase 3): enables, IEA
- EPHX4 (epoxide hydrolase 4): enables, IEA
- LTA4H (leukotriene A4 hydrolase): enables, IBA; IEA
